Compound: PF4708671
Species: Homo sapiens
Database: DSigDB
Evidence: kinase inhibitor profiling, MRC panel

Targets (3):
- RPS6KA1 (ribosomal protein S6 kinase A1): 0.0% of control activity at 10.00uM
- RPS6KA5 (ribosomal protein S6 kinase A5): 6.0% of control activity at 10.00uM
- RPS6KB1 (ribosomal protein S6 kinase B1): 6.0% of control activity at 10.00uM
